Organism: Homo sapiens
Source: Enrichr library Enrichr Users Contributed Lists 2020
Set type: gene lists contributed by users
Resource: https://maayanlab.cloud/Enrichr

Genes (684):
RAB43, GNAS, ISYNA1, GALNT18, SRSF11, NAB1, PRSS35, ZFAND5, SORBS1, MXRA8, CLK3, MFF, TIMP3, ZFC3H1, EIF4ENIF1, HOXA11, SRPK1, MOB4, DHRS3, DGKQ, SCARA3, DIDO1, DDX17, FLCN, ATP1A1,
FGFR3, SAT1, TBC1D23, MINDY2, PIK3R1, TMEM268, ENY2, DCAF15, SLC38A2, CCDC59, SMPD3, FLRT2, LZTFL1, SRSF3, PRRC1, TNKS2, DHX15, XPO6, C3, OLFML2B, USF3, TMEM119, EPM2AIP1, ARMH4, PPP1CC,
WTAP, NKD1, SNRNP48, HNRNPA2B1, THOC2, MTRR, AGL, EWSR1, MSMP, SNRNP70, EPS8L2, RARG, ARHGEF1, RBBP6, RSRC2, MLEC, DLG4, ST3GAL5, ACTR5, CCDC157, HNRNPH2, FXYD2, TGFB3, RFLNA, MMP2,
SPPL2A, SLTM, SLC4A3, RECK, ANAPC5, TLE1, MAPK14, ADAMTS10, PAXBP1, CALML3, COL12A1, CCN1, C4B_2, NISCH, HNRNPA1L3, ACAT2, DCAF5, PHOSPHO1, UBE2I, FTH1, PTOV1, ABHD8, RNF10, PTCH1, FAM135A,
AK1, FZD9, COMP, VILL, PRKG1, ARHGAP12, ANGPT1, NXF1, SLC38A4, FYRD1, LAMA5, ARAP1, PCOLCE, PHF10, GSN, SLC29A1, HNRNPU, CAPN7, HMGCR, SOX4, OMD, BCAR3, ASPG, FAP, SPP1,
SLC22A17, IST1, SLC25A3, GPRC5C, MYLK, ZFP36L1, COLGALT1, COL24A1, LZTS2, ELN, FOXC1, CPED1, EMB, MELTF, ATRX, ANTXR1, SORBS2, ZFP62, PABPC1, USP40, E2F6, CD200, TCF25, UBA5, VLDLR,
DCN, AKT1, TSPAN4, FBXL12, SIX5, SPARCL1, PRRC2C, GSE1, LIG3, NFE2L1, PYROXD2, KAZALD1, PLOD2, LEPR, TARDBP, COL11A1, SF3B1, PDE7B, MIER1, NUDT4, ITGA10, CAPNS1, INTS6L, GAS7, CMTR1,
MSMO1, PKDCC, ACLY, TANC1, PPP2R2D, TFE3, CHRDL2, SUSD5, LBP, IFT20, GAS5, PTK7, DOK1, GCNT1, TRIB2, PDLIM4, LUZP1, SRC, SP3, CZIB, TTC14, JOSD2, MINDY1, SLC8B1, KCNK5,
RERG, TET2, MRC2, OLFML3, UBC, FCSK, ALPL, ID2, CCN2, ARL14EP, PPT2, CEP170, PRRX2, NPR2, CDC34, PPID, MBP, DNAJC5, S1PR1, KCNS1, MTMR3, DDHD1, PEG3, USP24, KLHL24,
TINAGL1, CPSF6, HSPA5, RESF1, TMEM259, RBM25, PDGFRA, HOXA9, ZRANB2, ERRFI1, GLS, PLCD1, TMEM208, GDI1, INAFM1, SLC12A6, MAFG, SERPINH1, SLC50A1, CP, CPSF1, SRSF2, LBR, STEAP4, NRK,
YTHDC1, GABPB2, CNOT12, CRLF1, ANXA11, AMMECR1L, SEC14L1, COPG1, NOG, RPL5, ACSL3, C1QTNF6, BRWD1, CLIP2, PKM, MME, THBS2, SEC11C, MEDAG, SPSB4, C4B, FGFR1, ATP1A2, METAP1D, IKBKE,
PHACTR2, TIAL1, DEK, MTX3, VEGFA, RAI1, CNN3, TCF4, DIPK2A, DIO2, ANGPT4, MLST8, IP6K2, MIR17HG, PRPF39, MYO18A, DGCR6L, KRIT1, TGFA, SLC7A7, SLC25A36, PPP1R1B, WSB1, PFN1, SLC1A5,
SC5D, FIRRE, UBE2M, AKAP8L, GALE, EHMT2, HMGB1, EFEMP1, RSPO3, CLU, SFI1, PAF1, HNRNPL, TMEM86A, ITM2A, SEMA7A, BRD9, LRRC17, NVL, CDC42EP3, COG3, DPYSL3, ADGRG6, RPS24, DVL1P1,
MIR100HG, MEF2C, BMP7, SRSF6, DTX3, COL16A1, SEC61A1, PLK2, IFIT3, LSS, GALNT3, TRPV4, HDLBP, LRIF1, TGFBR3, BTBD3, IRS1, ATP11B, FOS, PAFAH1B1, SNED1, PPP6R2, CCN5, RPL30, PRP4K,
SHISA2, DCAF6, COLEC12, SLC4A2, INHBB, PNN, ID3, FGFR4, ARHGDIB, KMT5B, LUM, VAV3, B3GAT3, GJA1, PFKP, CTSD, CHD2, SRSF5, MAP3K21, PRNP, OBSL1, FNBP4, ZMYM2, KHDC4, JMJD6,
CNOT2, DNAJC25-GNG10, IVNS1ABP, FKBP3, GDF5, DVL1, LUC7L, IER2, CTHRC1, CCDC80, AMBRA1, NEK7, CAB39, HMGCS1, ST6GALNAC6, C4A, DNAJC25, CLEC11A, LYSMD3, TPM1, PNISR, SERINC5, DDX39B, SLC25A1, EIF4A2,
SSR4, PLEKHN1, LONP1, NDRG2, TASOR, MRPL24, RECQL, RPL10A, AOPEP, LEMD2, ACKR3, LDB1, SP7, PITPNM1, NFXL1, SNAPIN, ACTB, MATN1, UHMK1, UNK, CREBZF, PTBP2, FLNA, ROM1, CCM2,
CILP, CPQ, FAM20C, SLC10A7, ARHGEF2, LGALS3BP, PPIP5K1, ATP6V0A4, PITPNC1, EIF2AK4, RCOR2, THRAP3, FXYD5, MAGED1, FGFR2, ASIC3, LBHD2, CD9, PAK4, RAB14, CORO1B, NOTUM, PLAGL1, NREP, MIDN,
PANK4, FABP4, SLITRK6, MATN4, FRY, NEAT1, THBS3, UBE2D3, P4HA2, TOP3B, ITM2B, COL10A1, WNK1, SLC26A2, MEG3, ZFP36, MGP, BHLHE40, PHLDA1, SH3GL1, CCNL2, RNF40, A2M, HERC1, SERF2,
UBR2, CPE, DDX5, FAM180A, METRN, PHTF2, PPOX, SHROOM2, STARD4, FXR1, RBM5, LRRC45, COL9A2, VASN, TJAP1, CYP26B1, PABPC3, CRISPLD1, GPRASP1, SDC2, CRYZ, LGR4, SPARC, RABL6, ANKFY1,
ENAH, IKBKG, ADAMTS14, AGT, KLK10, F5, MTHFSD, COL11A2, MAFB, SLC27A6, NCKAP5L, PLCB1, ARSI, LDLRAD3, PCK2, HNRNPA1L2, ELOVL6, RSRP1, UGDH, BET1, SLC5A3, CDV3, COPE, LOXL4, DDX3Y,
RLBP1, RCN1, OGN, MDM4, PIM3, RBMX, INTS3, SNX22, ENPP2, HSPA13, SFRP4, COL9A1, CHD3, MAP7D3, TGFB2, CNOT7, ARGLU1, LMAN1, TPBG, TNK2, KCNQ5, GTPBP8, SLC20A1, WWP2, GDF10,
HYPK, HNRNPH1, LTBP3, P3H4, NFAT5, UBAP2L, TAPBP, HTRA3, PGGHG, MFAP2, CERK, NLGN2, IBSP, COL9A3, BAG5, PCYT2, ABCA1, HRCT1, SLC22A14, TIA1, TNFSF11, HTRA1, CKB, ACTG1, CLINT1,
DIXDC1, FUS, NUP88, RBM39, GLI1, SULF2, IHH, HNRNPDL, DGCR6, FAM53B, CLK4, RCN2, RBP4, PCDH9, LUC7L3, DDX46, FADS2, HNRNPA1, ZC3H18, TRA2A, ZMYM6, COPA, RB1, SCYL1, SCAF11,
PDS5A, ALOX12, MVD, VPS54, DZIP3, TUT4, DDIT4, CLK2, CLK1, TPR, CRISPLD2, SH3BP1, RBM6, AMOTL1, LMO7, COL27A1, MMP13, PANX3, SVEP1, CHAD, HMGN3, HPN, ITIH2, FKBP8, TCIRG1,
NFATC1, PCOLCE2, FRMD6, ADAMTS9, OGT, SGK1, ANXA3, PIAS2, DUSP1, STK26, TMEM51, WNT4, PODNL1, PRKCD, SERPINE2, TTC3, FAM193B, NKTR, MYL6, MCM9, TPM2, PICALM, HOXA10, TCP1, SEMA3D,
PFKL, PDGFRL, MMP14, POLR3A, SON, GLOD4, ZMYND8, GCN1, SRSF10, PIKFYVE, CTSH, VPS37B, ILF2, REPS1, RUSC1, TMEM165, CCNL1, HSF1, CAVIN1, CXCL14, SCARF2, ZC3H7A, SNRPA1, PCF11, ANGEL2,
FBLN7, APBB3, B3GALT2, CDC16, PLEKHB1, SIRT1, CDKN1C, LENG8, CYTL1

Gene list: cartilage fragment
